Organism: Homo sapiens
Source: miEAA, GO Annotations indirect mature

microRNAs (7):
hsa-miR-6733-5p, hsa-miR-5003-3p, hsa-miR-3148, hsa-miR-6739-5p, hsa-miR-3153, hsa-miR-4668-5p, hsa-miR-324-5p

microRNA set: regulation of purine nucleotide metabolic process (GO:1900542)
